GO term: mitotic DNA replication
Species: Saccharomyces cerevisiae S288C
Database: Gene Ontology annotations
Description: Any nuclear DNA replication that is involved in a mitotic cell cycle.
Identifier: GO:1902969
Synonyms: DNA replication involved in S phase involved in mitotic cell cycle; DNA replication involved in S-phase involved in mitotic cell cycle; mitotic cell cycle DNA replication; mitotic nuclear cell cycle DNA replication
Parent terms: is a nuclear DNA replication; is a mitotic cell cycle process
Child terms with annotated genes: mitotic DNA replication initiation (7); mitotic DNA replication preinitiation complex assembly (3); mitotic DNA replication termination (2); DNA strand elongation involved in mitotic DNA replication (1); Okazaki fragment processing involved in mitotic DNA replication (1); mitotic DNA replication maintenance of fidelity (1)
Aspect: biological process
Evidence codes: IBA biological aspect of ancestor; IDA direct assay

Genes annotated directly (2):
- MCM10 (Mcm10p): acts upstream of or within, IDA PMID:38109526
- MCM6 (MCM DNA helicase complex subunit MCM6): involved in, IBA

Further genes annotated to more specific terms (15):
- CDC45 (DNA replication initiation factor CDC45)
- CDC48 (AAA family ATPase CDC48)
- CDC7 (serine/threonine protein kinase CDC7)
- CDC9 (DNA ligase (ATP) CDC9)
- CHL1 (DNA helicase)
- CTF4 (chromatin-binding protein CTF4)
- DIA2 (DNA-binding SCF ubiquitin ligase subunit DIA2)
- MCM2 (MCM DNA helicase complex subunit MCM2)
- MCM3 (MCM DNA helicase complex subunit MCM3)
- MCM4 (MCM DNA helicase complex subunit MCM4)
- POL1 (DNA-directed DNA polymerase alpha catalytic subunit POL1)
- PSF1 (DNA replication protein PSF1)
- RAD51 (recombinase RAD51)
- SLD2 (Sld2p)
- SLD3 (Sld3p)
